# PSD4

Organism: Homo sapiens
Source: miEAA, miRTarBase mature

microRNAs (69):
hsa-miR-146a-3p hsa-miR-593-3p hsa-miR-4719 hsa-miR-377-5p hsa-miR-1247-3p hsa-miR-3612 hsa-miR-6511a-5p hsa-miR-4421 hsa-miR-6762-3p hsa-miR-10b-5p hsa-miR-1292-3p hsa-miR-4680-5p hsa-miR-3675-3p hsa-miR-6732-3p hsa-miR-4293 hsa-miR-6845-3p hsa-miR-7151-3p hsa-miR-6842-3p hsa-miR-4428 hsa-miR-4783-5p hsa-miR-6807-5p hsa-miR-4722-5p hsa-miR-455-3p hsa-miR-10a-5p hsa-miR-302f
hsa-miR-8485 hsa-miR-219a-2-3p hsa-miR-4766-5p hsa-miR-6746-5p hsa-miR-665 hsa-miR-3617-5p hsa-miR-124-3p hsa-miR-7160-5p hsa-miR-5699-3p hsa-miR-604 hsa-miR-513b-5p hsa-miR-4257 hsa-miR-2467-3p hsa-miR-6771-3p hsa-miR-647 hsa-miR-3929 hsa-miR-4267 hsa-miR-4662a-5p hsa-miR-6884-5p hsa-miR-650 hsa-miR-4786-5p hsa-miR-6895-3p hsa-miR-219b-3p hsa-miR-6849-3p hsa-miR-6499-3p
hsa-miR-1910-3p hsa-miR-6818-3p hsa-miR-4768-3p hsa-miR-6771-5p hsa-miR-6719-3p hsa-miR-6777-3p hsa-miR-6086 hsa-miR-6516-5p hsa-miR-4684-5p hsa-miR-4478 hsa-miR-4533 hsa-miR-3928-3p hsa-miR-1827 hsa-miR-641 hsa-miR-4438 hsa-miR-3915 hsa-miR-4639-3p hsa-miR-485-5p hsa-miR-339-5p
